Organism: Homo sapiens
Source: miEAA, NPInter mature

microRNAs (11):
- hsa-miR-296-3p
- hsa-miR-331-3p
- hsa-miR-378a-5p
- hsa-miR-378b
- hsa-miR-378c
- hsa-miR-378d
- hsa-miR-378e
- hsa-miR-378f
- hsa-miR-378h
- hsa-miR-378i
- hsa-miR-422a

microRNA set: AP001029.1
